Transcription factor: SMAD4 (SMAD family member 4)
Species: Homo sapiens
Database: ChEA3 tissue library, heart
Content: genes co-expressed with the factor in samples of this tissue

Co-expressed genes (300):
PBRM1 RBM39 ZNF160 ZKSCAN1 BNIP2 IFT81 ADNP2 MGA TGS1 C17orf75 ZEB2 ABCB10 LRBA JCAD CHD1 ZNF417 INTS2 UTP23 MEMO1 ZNF518B ZNF644 FAM135A ICE2 PLEKHM3 SMAD5
SP4 LRP6 ZNF891 ZNF451 ETNK1 ZBTB10 ZNF678 LIFR WDR7 CDKAL1 RHBDD1 MLH3 BMPR1A RAB11FIP4 ZNF138 ZNF567 ANGEL2 MIB1 PCNP CENPC KLHL23 PLEKHG3 PDS5B WDR35 ZBTB34
PANK3 SMAD2 COL9A1 ZNF606 STEEP1 RBM27 N4BP2 CCNT2 HACD2 VMA21 ZNF254 CXorf38 ZMYM1 RANBP2 ZNF776 MSL2 MPHOSPH9 MRPL42 ARID2 ESCO1 SELENOI RFX3 AFG3L2 XRCC2 NUDT21
BDP1 LIN7C DENND4C CEP192 PYGO1 RLF ATL2 PSMC2 ZNF681 ZNF426 MIS18BP1 NUP58 ATF7IP ZNF107 ZSCAN12 ZNF850 CEP350 AASDH PTBP2 MTPAP ERCC6L2 CEP162 ZNF737 DYRK1A MAGI3
LIN54 CEP126 RSBN1 SPATA6 EIF4B MAPK8 SETX ZGRF1 VPS54 TNKS PSMD11 ZBTB6 REST SPACA6 NUFIP2 LRRC37A3 PIK3R4 WDR54 ZNF480 GPSM2 TBL1XR1 TPP2 KLHL15 ELAVL1 ICE1
QSER1 GPATCH2 ZBTB44 CASD1 GPBP1 RNF138 ZNF660 EPOR ARL5B NUP155 SLX4IP TMT1A ZFP62 FANCL TOP2B ZFYVE16 ZNF551 TUT4 HACE1 PRSS27 SMARCAD1 SLC60A2 HECTD1 EIF4G3 UBN2
ARHGAP12 USP1 PPP4R3A PAN3 MKLN1 DYNC2H1 GNL3LP1 RRP1 ATAD2B ZNF33A RAPGEF6 ELF2 ZNF594 RBM12 STAG1 KIFAP3 ADGRL2 SF3B1 TMED8 MTND5P29 MAP3K2 PTPRG ZNF507 SUV39H2 MIER3
MNDA IREB2 MANEA UTP20 SIKE1 TBC1D32 RBM26 NAMPTP1 DCLRE1A FAM169A RNF168 TIA1 KIAA1143 KLF12 ZNF282 CSRNP3 MAN1A2 SENP5 PRR14L WDR83 PWWP2A EPC2 ARFGEF1 NBAS TUBAP2
SUDS3 JMJD1C RANBP17 NRF1 IKZF2 TOPBP1 TBC1D31 AHCTF1 SPATA7 EXD3 RBL1 MTND5P11 RC3H2 ZNF43 DZIP3 ZFP14 RP11-313J2.1 FZD3 YOD1 NUP153 DENND11 DDX6 NBPF9 ZC3H11A PCLAF
ATF2 H1-3 ZNF708 ZNF268 ZNF141 TASOR TMEM33 PIK3C2A ZNF12 U2SURP AGO3 THAP12 STYX KIAA1586 DNA2 SCAF8 ZDHHC15 MBTD1 POMK BAG4 MEIOC GPALPP1 THUMPD1 GEN1 PDZD8
SLC5A3 OTUD3 LRPPRC MAP3K4 ZNF207 ZNF780A GDAP2 PTAR1 PCM1 ESCO2 ARMC8 ATM DICER1 AGTPBP1 GCFC2 SETD2 BIRC6 RNF14 IFT88 CHD6 APAF1 RALGAPB ZNF124 PMS1 RBAK
NRIP1 SWT1 ZNF792 SPRED1 PGBD2 SPG11 SLF1 ZNF431 KBTBD7 KMT5B CRNKL1 KCTD3 TPR CPSF6 ZNF121 LIN7A MARCHF6 RAC3 ZNF623 ZNF443 FUBP1 OTULIN TXNDC16 NAA16 NCOA2
